ribonucleoside diphosphate metabolic process
Rattus norvegicus, Gene Ontology annotations

The chemical reactions and pathways involving a ribonucleoside diphosphate, a compound consisting of a nucleobase linked to a ribose sugar esterified with diphosphate on the sugar.

Identifier: GO:0009185
Synonyms: ribonucleoside diphosphate metabolism
Parent terms: is a nucleoside diphosphate metabolic process
Child terms with annotated genes: purine ribonucleoside diphosphate metabolic process (81); ribonucleoside diphosphate biosynthetic process (11); ribonucleoside diphosphate catabolic process (79); pyrimidine ribonucleoside diphosphate metabolic process (8)
Aspect: biological process
Evidence codes: IEA electronic annotation; ISO sequence orthology

Genes annotated directly (3):
- Rrm2 (ribonucleotide reductase regulatory subunit M2): involved in, ISO
- Rrm1 (ribonucleotide reductase catalytic subunit M1): involved in, IEA; ISO
- Rrm2b (ribonucleotide reductase regulatory TP53 inducible subunit M2B): involved in, IEA; ISO

Further genes annotated to more specific terms (92):
- Entpd5 (ectonucleoside triphosphate diphosphohydrolase 5)
- Fabp1 (fatty acid binding protein 1)
- Pgam2 (phosphoglycerate mutase 2)
- Tpi1l1 (triosephosphate isomerase 1 like 1)
- Mir100hgl (Mir100 Mirlet7a-2 Mir125b-1 cluster host gene like)
- Pfkp (phosphofructokinase, platelet)
- Lipa (lipase A, lysosomal acid type)
- Ak1 (adenylate kinase 1)
- Ampd3 (adenosine monophosphate deaminase 3)
- Gapdhl3 (glyceraldehyde-3-phosphate dehydrogenase like 3)
- Entpd8 (ectonucleoside triphosphate diphosphohydrolase 8)
- Gapdh (glyceraldehyde-3-phosphate dehydrogenase)
- Bad (BCL2-associated agonist of cell death)
- Ak9 (adenylate kinase 9)
- Pgk2 (phosphoglycerate kinase 2)
- Pklr (pyruvate kinase L/R)
- Galt (galactose-1-phosphate uridylyltransferase)
- Pkml1 (pyruvate kinase M1/2 like 1)
- AC110981.1
- Eno3 (enolase 3)
- Entpd6 (ectonucleoside triphosphate diphosphohydrolase 6)
- Gpi (glucose-6-phosphate isomerase)
- Hk1 (hexokinase 1)
- Entpd3 (ectonucleoside triphosphate diphosphohydrolase 3)
- Entpd4 (ectonucleoside triphosphate diphosphohydrolase 4)
- Pfkfb3 (6-phosphofructo-2-kinase/fructose-2,6-biphosphatase 3)
- Pfkfb1 (6-phosphofructo-2-kinase/fructose-2,6-biphosphatase 1)
- Cad (carbamoyl-phosphate synthetase 2, aspartate transcarbamylase, and dihydroorotase)
- LOC246267 (resection-induced TPI (rs11))
- Pfkl (phosphofructokinase, liver type)
- Pgk1l1 (phosphoglycerate kinase 1 like 1)
- Pfkfb2 (6-phosphofructo-2-kinase/fructose-2,6-biphosphatase 2)
- Gapdhs (glyceraldehyde-3-phosphate dehydrogenase, spermatogenic)
- Mfsd8 (major facilitator superfamily domain containing 8)
- Hspa12a (heat shock protein family A (Hsp70) member 12A)
- Hk3 (hexokinase 3)
- LOC120096209 (glyceraldehyde-3-phosphate dehydrogenase-like)
- Pgk1 (phosphoglycerate kinase 1)
- LOC134481589 (glyceraldehyde-3-phosphate dehydrogenase-like)
- Nudt9 (nudix hydrolase 9)
- Mttp (microsomal triglyceride transfer protein)
- AABR07028748.1
- Ak5 (adenylate kinase 5)
- Dhodh (dihydroorotate dehydrogenase)
- Cmpk1 (cytidine/uridine monophosphate kinase 1)
- Gck (glucokinase)
- Hk2 (hexokinase 2)
- Ak3 (adenylate kinase 3)
- Gapdhl10 (glyceraldehyde-3-phosphate dehydrogenase like 10)
- Nt5e (5' nucleotidase, ecto)
- Galk1 (galactokinase 1)
- Ucp2 (uncoupling protein 2)
- LOC134480667 (glyceraldehyde-3-phosphate dehydrogenase-like)
- Pfkm (phosphofructokinase, muscle)
- Umps (uridine monophosphate synthetase)
- Ak4 (adenylate kinase 4)
- Foxk1 (forkhead box K1)
- Pfkfb4 (6-phosphofructo-2-kinase/fructose-2,6-biphosphatase 4)
- Fkrp (fukutin related protein)
- Eno1 (enolase 1)
- Col6a1 (collagen type VI alpha 1 chain)
- Ak2 (adenylate kinase 2)
- Pgam1 (phosphoglycerate mutase 1)
- Aldoa (aldolase, fructose-bisphosphate A)
- ENSRNOG00000063421
- ENSRNOG00000066746
- Bcl2l13 (Bcl2-like 13)
- LOC120101714 (glyceraldehyde-3-phosphate dehydrogenase-like)
- Tpi1 (triosephosphate isomerase 1)
- Tpi1l2 (triosephosphate isomerase 1 like 2)
- LOC134483923 (glyceraldehyde-3-phosphate dehydrogenase-like)
- Gapdhl2 (glyceraldehyde-3-phosphate dehydrogenase like 2)
- Adpgk (ADP-dependent glucokinase)
- Nudt5 (nudix hydrolase 5)
- Entpd1 (ectonucleoside triphosphate diphosphohydrolase 1)
- LOC108352348
- Enpp1 (ectonucleotide pyrophosphatase/phosphodiesterase 1)
- Nudt18 (nudix hydrolase 18)
- Hkdc1 (hexokinase domain containing 1)
- Pkm (pyruvate kinase M1/2)
- Aldob (aldolase, fructose-bisphosphate B)
- Entpd2 (ectonucleoside triphosphate diphosphohydrolase 2)
- Aldoc (aldolase, fructose-bisphosphate C)
- Guk1 (guanylate kinase 1)
- Dlgap2 (DLG associated protein 2)
- Bpgm (bisphosphoglycerate mutase)
- AABR07071101.1
- Eno2 (enolase 2)
- Eno4 (enolase 4)
- Foxk2 (forkhead box K2)
- LOC134480898 (glyceraldehyde-3-phosphate dehydrogenase-like)
- Aldoart2 (aldolase 1 A, retrogene 2)
